Organism: Homo sapiens
Source: Enrichr library Rare Diseases AutoRIF Gene Lists
Set type: genes associated with a disease
Resource: https://amp.pharm.mssm.edu/geneshot/

Genes (10):
- AGA (aspartylglucosaminidase)
- BGN (biglycan)
- CANT1 (calcium activated nucleotidase 1)
- COL2A1 (collagen type II alpha 1 chain)
- DCN (decorin)
- FMOD (fibromodulin)
- HSPG2 (heparan sulfate proteoglycan 2)
- PLN (phospholamban)
- STUM (stum, mechanosensory transduction mediator homolog)
- XYLT1 (xylosyltransferase 1)

Gene set: Dyssegmental dysplasia Silverman-Handmaker type
